T11 rib
Mus musculus, Alliance of Genome Resources curated wild-type expression

Identifier: EMAPA:19539
Parent terms: is a rib
Aspect: anatomical structure

Genes expressed here (1):
- Zfp354c (zinc finger protein 354C): (TS24, immunohistochemistry) PMID:12070276
